# ZNF846 (zinc finger protein 846)

Organism: Homo sapiens
Source: ChEA3 tissue library, skin
Content: genes co-expressed with the factor in samples of this tissue

Co-expressed genes (300):
RPL7AP12, MED28P4, RPL19P18, RP13-130D24.1, PYHIN5P, MTND5P28, RXFP1, SH2D6, IRAK4, RPL36P18, RPS20P22, AC073551.1, PGAM1P9, SIGLEC11, HMGB1P8, CFAP300, LILRA2, CNBD2, RP11-229P13.2, LILRA6, AC007256.5, SLA2, SOCS5P4, RP11-373E16.1, CCDC198,
SCN3B, AC063976.7, MPIG6B, MYT1L, RSPO2, ZKSCAN3, SLAMF6, AC110926.4, IFT20, GTF2IRD2P1, RP11-809N15.3, MARCKSL1P2, ZNF347, FRRS1L, ZIM3, AKIRIN1P2, RP11-153I24.5, AC010886.2, ARHGAP42P4, NLRP12, EEF1A1P28, SIGLEC8, TBXA2R, MISO1, ABHD1,
RAP2B, CSTL1, MTND4P30, TCF23, IARS2P1, RP11-264F23.1, RP11-804M7.1, MKRN9P, FUT6, NLRP8, CAGE1, ARL17B, CYP3A43, DMC1, AGBL4, PSPN, RP11-553P9.1, RPS26P47, MSANTD1, RPS6P20, GFI1B, ZNF558, ACTG1P18, HAMP, AC094019.4,
NR1I3, WFDC8, GOLGA8R, AC016712.1, CLEC4C, SLC26A8, DGKB, AC111200.2, RP11-124D2.7, VENTXP4, LRRD1, BCL2L15, SLC51A, RP11-73B8.1, IYD, LGSN, RP11-722G7.1, LINC03042, DUTP6, RP11-365F18.3, P2RX4, CCDC28B, ATP1A4, RPL21P7, AQP6,
YWHAQP5, PRSS40A, SLC35A1, CASP16P, CD300LD, TMEM105, ACOXL, SCN11A, CEACAM22P, VSIG1, IAH1, FLJ42102, PABIR3, AC007325.1, AC156455.2, PHKG1, EEF1A1P2, AC006386.1, AC012005.1, ANKRD62, TAS2R4, PLEKHD1, PRLHR, TSC1, FCRL2,
NWD1, RP11-9D8.1, TCAM1P, LYL1, RP11-58E21.1, MTCO3P21, EEF1A1P14, CTD-3236F5.1, IZUMO1, STMND1, PTEN, STAT2, RPL23AP87, NCMAP, WBP2NL, RP11-253E3.1, RPS3AP49, F2RL3, Z97634.3, MINAR2, FTLP3, DNAJC18, DFFB, SLC22A11, GP6,
EEF1A1P8, ZNF14, ZNF785, FRMPD3, TMPRSS11BNL, PPP5D1P, CDH17, HYAL4, BNIP3P28, CTD-2521M24.4, CMB9-22P13.1, ZDHHC8BP, RP11-270M14.1, MTND1P10, AGXT, ADGRD2, RPL29P25, LY9, RP11-566K19.12, TMEM52B, CSNK1A1, ZNF382, SULT2A1, RP11-333E13.4, CTB-134H23.3,
CFHR3, SUPV3L1, SERPINA10, KBTBD12, H2BC19P, NPFFR1, CTD-2547L16.3, RP11-439L8.2, CNGB3, RP11-339A7.1, LRRC37A5P, RPS16P9, PTCHD1, USP3, ADRA1A, SPIB, ZIK1P1, CCDC192, FGD5P1, GOLGA6L22, GAPDHP72, DMBT1L1, TVP23C, HRH4, NOS2P3,
GP2, RP11-791G16.2, ZNF674, RPL7P6, CTC-543D15.1, AP000349.1, AP000349.2, KCNK3, RHBG, TMSB4XP4, ZNF197, CIMIP5, TLL2, STRC, WDR31, MTCO1P25, CATSPERG, FUT1, AMD1P4, CFAP97D1, POLN, SENP7, BSND, SVOP, ZNF713,
CRTAM, LDHBP1, SHC1P2, RPL37P3, PDCD6IPP2, WDR97, RPL34P31, NUDT19, RP11-339B9.1, AC005176.2, FAM153CP, PIGP, MED15P9, IAPP, SLC67A2, PLA2G2C, CCDC27, SLC36A3, RP11-551L14.4, ALDH6A1, LDHBP2, BDH2, ATP6V0D2, ACTG1P9, ZNF843,
TBX6, RPL23AP43, RP13-585F24.1, CREG2, SLC30A2, SLC19A4P, DPYSL2, FTLP2, IZUMO2, AC079834.1, KCNG4, ZKSCAN8P2, RPS26P8, APOC1P1, TPTE2P2, SKP1, PINLYP, TMEM191C, OR51E2, RP11-34P1.1, GAPDHP71, RUNX1T1, DNAJC24, TASL, SLC25A42,
NIBAN3, AC105339.1, ZFR2, EEF1A1P29, RP11-366M4.1, LASP1NB, TMEM266, SCIMP, RPL17P45, RPL17P50, MPV17, CYP1A2, KCNA7, NMUR1, RP11-74M13.4, AC092570.4, HMGB1P39, SEC22B, SLC13A5, RP11-169K16.8, FNIP1, CLEC4M, RP11-490K7.1, CATIP, RPL7P27
